# dTMP biosynthetic process

Organism: Macaca mulatta
Source: Gene Ontology annotations
Aspect: biological process
Evidence codes: IBA biological aspect of ancestor; IEA electronic annotation

The chemical reactions and pathways resulting in the formation of dTMP, deoxyribosylthymine monophosphate (2'-deoxyribosylthymine 5'-phosphate).

Genes annotated directly (4):
- RRM1 (ribonucleotide reductase catalytic subunit M1): involved in, IEA
- DCTD (dCMP deaminase): involved in, IBA
- SHMT1 (serine hydroxymethyltransferase 1): involved in, IEA
- TYMS (thymidylate synthetase): involved in, IEA; IBA

Further genes annotated to more specific terms (1):
TK1

Identifier: GO:0006231
Synonyms: dTMP anabolism; dTMP biosynthesis; dTMP formation; dTMP synthesis
Parent terms: is a pyrimidine deoxyribonucleoside monophosphate biosynthetic process; is a pyrimidine deoxyribonucleotide biosynthetic process; is a dTMP metabolic process
Child terms with annotated genes: dTMP salvage (1)
